GO term: positive regulation of presynaptic membrane organization
Species: Bos taurus
Database: Gene Ontology annotations
Description: Any process that activates or increases the frequency, rate or extent of presynaptic membrane organization.
Identifier: GO:1901631
Synonyms: positive regulation of pre-synaptic membrane organization; positive regulation of presynaptic membrane organisation; up regulation of presynaptic membrane organisation; up regulation of presynaptic membrane organization; up-regulation of presynaptic membrane organisation; up-regulation of presynaptic membrane organization
Parent terms: is a positive regulation of cellular component organization; is a regulation of presynaptic membrane organization
Regulates: positively regulates presynaptic membrane organization
Aspect: biological process
Evidence codes: IEA electronic annotation

Genes annotated directly (1):
- LRP4 (LDL receptor related protein 4): involved in, IEA
